Organism: Homo sapiens
Source: Enrichr library Rummagene signatures
Set type: gene sets mined from supplementary tables of open-access papers
Resource: https://rummagene.com/

Labelled down (183):
ABCA3, ABHD6, ACACB, ACADL, ACOT1, ACOT2, ACP6, ACSBG1, ADAM22, ADGRL3, ADIPOQ, AGR2, ALDH1A1, ALDH3A2, AMY1A, AMY1B, AMY1C, AMY2A, AMY2B, ANKH, ANKRD1, AP4S1, APOC1, APOE, ASIC3,
BBS9, BRD8, C6, CA3, CAPN11, CAPN3, CASR, CCDC7, CCL27, CDKL3, CDO1, CHI3L1, CLDN3, CLSTN3, CNGA1, CRAT, CRYGA, CST5, CYP27A1, CYP39A1, CYP3A43, CYP3A5, CYP4F3, DCC, DCT,
DHRS2, DYRK1B, EPOR, FABP7, FADS2, FASTKD2, FBXW10, FBXW10B, FNBP1L, FOXC1, GATA3, GATM, GHR, GLRB, GNRH1, GPD1, GRB14, GSG1, GSTA1, GSTA2, GSTA3, GSTA5, GUCA1A, GUCA1ANB-GUCA1A, GULP1,
HADH, HP, HPR, HSD11B1, HSD17B2, HSD3B1, HSD3B2, IFIH1, IL4I1, KCNC4, KRT15, KRT20, L3MBTL1, LHX2, LIPE, LMO1, LPL, MAOA, MAPRE3, MAPT, MARK2, MC2R, MCCC1, MCHR1, MECR,
MLANA, MNAT1, MNDA, MPC1, MSMB, MUC1, MUC5B, NAT1, NAT2, NCKIPSD, NDUFA7, NEK1, NFIB, NFYA, NLE1, NME5, NNAT, NOL10, NVL, OGN, OTUD4, PCLO, PDE5A, PEX11A, PFKFB1,
PIGQ, PIGZ, PIK3C2G, PKIA, PLIN1, PLLP, PPARG, PPP1R1A, PXMP2, PYHIN1, RADX, RARRES1, RBP4, RDH5, RETREG1, RNF125, ROPN1, ROPN1B, RPRM, RUFY3, SAPCD1, SCEL, SCGB2A1, SCGB2A2, SGCG,
SH3GL3, SLC26A3, SLC27A2, SLC47A1, SLC47A2, SLCO4C1, SLIT1, SMARCA1, SNN, SNX13, SORD, SYN2, TAC1, TACR3, TFRC, TMEM97, TRMO, TTC38, TTLL4, USH1C, WDR59, ZNF117, ZNF490, ZNF493, ZNF595,
ZNF600, ZNF708, ZNF716, ZNF718, ZNF726, ZNF728, ZNF732, ZNF90

Gene set: PMC7136968-EMMM-12-e11466-s004.xlsx-GeneSets-AK DOWN - AK V NS GSE2503
Study: PMC7136968, GSE2503
